Set: muscle
Species: Homo sapiens
Database: Harmonizome dataset TISSUES Curated Tissue Protein Expression Evidence Scores
Description: A body tissue consisting of long cells that contract when stimulated and produce motion. (BRENDA Tissue and Enzyme Source Ontology, BTO_0000887)
Set type: tissue
Association: protein-tissue associations by integrating evidence from manual literature curation
Measurement: association by literature curation

Genes (719):
ABCB7, ABCD4, ABCF3, ABHD17A, ABHD17AP1, ABHD8, ABI1, ACOT8, ACP1, ACSS3, ACTB, ACTC1, ACTR1A, ACYP2, ADCK2, AEN, AGL, AKR1B1, AKT1, ALAS1, ALDH2, ALDH6A1, ALG9, AMOTL1, ANAPC15,
ANKRD17, ANP32B, ANXA5, AOPEP, AP2A1, AP2B1, AP3D1, APEH, APMAP, ARG2, ARHGAP9, ARHGDIA, ARHGEF1, ARIH2, ARRB2, ASNS, ASPH, ASS1, ATF3, ATG13, ATOH8, ATP5F1C, ATP5PO, ATP6V0B, ATP6V0C,
ATP8B2, ATPAF2, AURKA, AURKB, B4GALT4, BANP, BCS1L, BEND5, BIRC5, BMI1, BOD1, BOK, BOP1, BRD8, BTBD10, BUD13, C1QTNF2, C6orf89, CA3, CAPNS1, CARD9, CAVIN4, CBS, CBX8, CCAR1,
CCDC106, CCDC137, CCNB1IP1, CCNI, CD63, CD7, CDC20, CDC45, CDCA7L, CDH15, CDK4, CDKN2D, CEBPB, CENPL, CEP43, CEP55, CERCAM, CFAP20, CHAC1, CHEK1, CHEK2, CHPF, CHRNA1, CHRNB1, CHRNE,
CHRNG, CHST8, CKS1B, CLMP, CMPK1, CMTM2, CNNM3, COASY, COBL, COG4, COL2A1, COLQ, COMT, COPS4, COPS5, COQ2, COX15, COX4I1, CPAP, CPZ, CRACR2A, CRCP, CROCC, CSNK1G1, CSNK1G2,
CSNK2A1, CSRP3, CSTF1, CTDNEP1, CXXC5, DAG1, DBN1, DCP1A, DDIT3, DDR1, DDX19A, DDX21, DDX27, DDX39B, DDX5, DES, DGCR8, DHDDS, DHFR2, DHX9, DIABLO, DIDO1, DIS3L, DISP1, DMD,
DMPK, DMTF1, DNAJA3, DNAJC18, DNASE1L1, DNASE2, DNTTIP1, DOCK8, DRAP1, DSTYK, DTNBP1, DTX2, DTYMK, DUSP11, DYRK1B, DYRK2, EDN3, EEF1D, EEF1G, EFHD2, EFTUD2, EHBP1L1, EHMT2, EIF2AK4, EIF3D,
EIF3E, EIF3I, EIF3M, EIF4E2, EIF4H, EIF5A, EIF6, ELAC1, ELOF1, EMC7, EMC8, ENC1, ENO3, ENOX2, EPS8L1, ESD, EWSR1, FADS3, FAF2, FAM110A, FAM3C, FASTKD5, FBF1, FBXO38, FBXO40,
FDFT1, FDPS, FGFR4, FHL1, FHL3, FKBP9, FOXN3, FOXO3, FOXS1, FSCN1, GADD45A, GADD45GIP1, GAPDH, GARS1, GATM, GBF1, GDF15, GID8, GINS3, GIPC1, GLI1, GLUL, GNAS, GNB1, GNL1,
GNL2, GOT2, GPAA1, GPATCH1, GPN1, GPSM2, GRIPAP1, GSTM2, GTF2F1, GTF2IRD1, GTPBP6, GTPBP8, GTSE1, GYS1, HDGFL2, HDLBP, HECTD1, HECTD3, HEYL, HHIP, HHIPL2, HIF1AN, HIGD2A, HK2, HM13,
HMGA1, HNRNPA0, HNRNPH1, HNRNPK, HNRNPUL1, HOXA10, HOXB9, HSBP1, HSF1, HSP90AB1, HSPA1A, HSPA1B, HSPA5, HSPA9, HSPB2, HSPB6, HSPB7, HTT, IFRD2, IGF2, IL11RA, IMMT, INHBE, INO80D, INTS4,
INVS, IRX3, ITFG1, ITGA11, ITGA7, ITGB2, ITPK1, JAKMIP2, JSRP1, KATNB1, KAZALD1, KCNG1, KCNG4, KCNMA1, KIAA0319L, KIAA1191, KIF26A, KIFC1, KIFC3, KLHL41, KPNA3, KPNA4, KPTN, KRT17, KRTAP4-12,
KYAT1, LAPTM4A, LARP6, LDB1, LDHB, LHX4, LIMCH1, LINC02691, LMAN2L, LMNB2, LRCH3, LRCH4, LRP3, LRP4, LRPPRC, M6PR, MAD2L1, MAD2L1P1, MAFG, MANBA, MAP1A, MAP1S, MAP2K2, MAP2K3, MAP4,
MAPK7, MARCKSL1, MARS1, MAT2A, MBD3, MBNL1, MBOAT7, MCC, MCF2L, MCM2, MCM8, MCMBP, MDFI, MED22, MEF2C, MEGF10, MEIS2, MEST, METTL14, METTL16, MFAP1, MFSD2A, MICU1, MIDEAS, MIR4273,
MKRN3, MOV10, MPST, MRPL12, MRPL39, MRPS11, MRPS16, MRPS22, MRPS30, MSC, MSH2, MSH3, MSS51, MSTN, MTCH1, MTERF3, MTF1, MTG2, MTHFD1L, MTRF1L, MXRA5, MYH10, MYH14, MYL1, MYL2,
MYLK2, MYLK3, MYOD1, NAAA, NAE1, NAP1L1, NAP1L4, NAT9, NCAPH2, NCOA7, NDFIP2, NDRG4, NDUFA9, NDUFS2, NECAP1, NEIL2, NFKB1, NGRN, NHP2, NKAIN4, NKIRAS2, NMT1, NOM1, NONO, NOP53,
NOS2, NRP1, NSMAF, NT5C3A, NT5M, NTN5, NUDT1, NUP160, NUS1, OBSCN, OBSL1, OGDH, OLFML3, OS9, OSGEPL1, PABPC1, PACC1, PAF1, PALM2AKAP2, PALMD, PARM1, PARS2, PAXBP1, PCBD1, PCDHB5,
PCIF1, PCMT1, PCYT2, PDHA1, PDIA4, PDRG1, PDZD11, PEDS1, PEDS1-UBE2V1, PEX14, PFKL, PFKM, PGF, PGM2, PGM5, PHB1, PHGDH, PHKA1, PHYHD1, PHYKPL, PIAS3, PIP5K1A, PIPOX, PITX3, PKDCC,
PLEKHO1, PLIN3, PLXND1, POF1B, POLR2C, POLR3B, PPAT, PPFIA3, PPP1CA, PPP1CB, PPP6R2, PPP6R3, PRADC1, PRKAB1, PRKAG1, PRMT2IP, PROX1, PRPF19, PRPF38B, PSEN2, PSMB3, PSMD12, PSMD2, PSMD8, PSMD9,
PSME1, PSMG1, PTDSS1, PTP4A1, PTPN23, PTTG1IP, PUF60, PUM1, PWP2, PYGM, QPRT, RAB11B, RAB35, RAB9A, RAI1, RAP1GDS1, RAPGEF3, RAPSN, RARS1, RASEF, RBM10, RBM23, RBM42, RBMS1, RBMX,
RBMXL1, RCC1, RCC2, RDH11, REPIN1, RFC5, RFX3, RHEB, RHOBTB3, RNF185, RNF26, RNF8, RNFT2, RNPS1, RORA, RP9, RPA2, RPH3AL, RPL13A, RPL14, RPL18A, RPL19, RPL21, RPL3, RPL35,
RPL7, RPL9, RPLP0, RPN2, RPRD1A, RPS13, RPS24, RPS28, RPS3A, RPS4X, RPS6, RPS6KA2, RPS9, RRM2, RTRAF, RUNX1T1, RYBP, RYR1, SAC3D1, SAMM50, SBF1, SCARA5, SDC2, SDC3, SEC11A,
SEC24C, SEL1L3, SEMA3B, SEMA4C, SEPHS2, SEPSECS, SEPTIN2, SEPTIN6, SERPINF1, SESN2, SETDB1, SF1, SFMBT1, SFXN2, SGCB, SGTA, SH3BGR, SHMT2, SHOX2, SIGMAR1, SIM2, SIX1, SLC16A12, SLC25A11, SLC25A22,
SLC25A25, SLC29A1, SLC30A9, SLC35A4, SLC38A10, SLC39A1, SMAD4, SMARCD1, SMG5, SMG9, SMUG1, SNAP47, SNRPA1, SNTA1, SNTB2, SNX1, SNX17, SORT1, SPARC, SPOCK2, SPOCK3, SRPRA, SRRM2, SRSF10, SSU72,
ST14, ST6GALNAC6, STAC3, STBD1, STC2, STK40, STRA6, STRN4, STX18, STX3, STX6, SUFU, SUPT5H, SUV39H2, SYDE1, SYMPK, TADA2A, TADA3, TARBP2, TBCD, TCAIM, TCF25, TCTA, TFCP2, TFDP1,
TGFB1I1, TGIF2, THEM6, THG1L, THRA, THUMPD2, TICRR, TIMCC, TINAGL1, TIPRL, TJAP1, TLX3, TM2D3, TM9SF4, TMA16, TMED2, TMEM101, TMEM115, TMEM121, TMEM131L, TMEM254, TMEM259, TMEM62, TMEM98, TNFRSF1A,
TNNC2, TNNI2, TOMM34, TOR3A, TOX2, TP53I3, TPBG, TRAPPC12, TRIB3, TRIM44, TRIM55, TRIP10, TRPC4AP, TSNAX, TSPAN3, TTC19, TTN, TUBA1A, TUBB, TUBB2B, TUBB4B, TUBGCP3, UAP1, UBE2J1, UBQLN1,
UCHL1, UMPS, USP11, UTP14A, UTP4, VARS1, VPS37B, WBP11, WDR62, WDR74, WDR83, WIZ, WNT5B, WSCD1, XRCC3, YBX3, YME1L1, YY1AP1, ZBTB43, ZC3H10, ZC3H14, ZC3H15, ZCCHC17, ZDHHC6, ZDHHC9,
ZFPL1, ZMYM3, ZNF143, ZNF2, ZNF226, ZNF23, ZNF420, ZNF526, ZNF551, ZNF556, ZNF581, ZNF582, ZNF589, ZNF74, ZNF771, ZNRF3, ZSCAN18, ZSCAN20, ZWINT
